Phenotype: Froment sign
Species: Homo sapiens
Database: Human Phenotype Ontology gene annotations
Description: An abnormal result of a physical examination of the the hand that tests for palsy of the ulnar nerve. This nerve innervates the adductor pollicis and interossei muscles and thereby enables adduction of the thumb and extension of the interphalangeal joint. An abnormal result consists in reduced functionality and muscular weakness in the pinch grip between the thumb and index finger of the affected hand as the patient attempts to pinch a piece of paper that the examiner tries to pull away. The flexor pollicis longus muscle tries to compensate for the weakness by flexing the tip of the thumb at the interphalangeal joint.
Identifier: HP:0032121
Synonyms: Froment thumb sign
Parent terms: is a Abnormal peripheral nervous system physiology

Genes with this phenotype in their diseases (3):
- NPTX1 (neuronal pentraxin 1): spinocerebellar ataxia 50 (OMIM:620158, 1/17)
- PMP22 (peripheral myelin protein 22): hereditary neuropathy with liability to pressure palsies (OMIM:162500, 1/1)
- PTRHD1 (peptidyl-tRNA hydrolase domain containing 1): neurodevelopmental disorder with early-onset parkinsonism and behavioral abnormalities (OMIM:620747, 1/1)
